ZNF16 (zinc finger protein 16)
Homo sapiens, TFLink, small- and large-scale evidence

Targets (114):
- ADCK2 (aarF domain containing kinase 2)
- ADGRG1 (adhesion G protein-coupled receptor G1)
- ADORA2A (adenosine A2a receptor)
- AK1 (adenylate kinase 1)
- AMOTL2 (angiomotin like 2)
- APC2 (APC regulator of Wnt signaling pathway 2)
- ARHGAP45 (Rho GTPase activating protein 45)
- ARHGEF10L (Rho guanine nucleotide exchange factor 10 like)
- ARL5C (ARF like GTPase 5C)
- ARVCF (ARVCF delta catenin family member)
- ASPHD1 (aspartate beta-hydroxylase domain containing 1)
- ATAD3A (ATPase family AAA domain containing 3A)
- AZI2 (5-azacytidine induced 2)
- BCL11B (BCL11 transcription factor B)
- BCR (BCR activator of RhoGEF and GTPase)
- BST2 (bone marrow stromal cell antigen 2)
- C15orf62 (chromosome 15 open reading frame 62)
- C6orf136 (chromosome 6 open reading frame 136)
- CAAP1 (caspase activity and apoptosis inhibitor 1)
- CACNA1A (calcium voltage-gated channel subunit alpha1 A)
- CCDC159 (coiled-coil domain containing 159)
- CD79B (CD79b molecule)
- CDKN2A (cyclin dependent kinase inhibitor 2A)
- CELF5 (CUGBP Elav-like family member 5)
- CERS4 (ceramide synthase 4)
- COL16A1 (collagen type XVI alpha 1 chain)
- CRHR1 (corticotropin releasing hormone receptor 1)
- CYGB (cytoglobin)
- DAB2IP (DAB2 interacting protein)
- DAND5 (DAN domain BMP antagonist family member 5)
- EFCAB13 (EF-hand calcium binding domain 13)
- EML3 (EMAP like 3)
- EPOR (erythropoietin receptor)
- ERCC1 (ERCC excision repair 1, endonuclease non-catalytic subunit)
- FBXL18 (F-box and leucine rich repeat protein 18)
- FLRT3 (fibronectin leucine rich transmembrane protein 3)
- FUT6 (fucosyltransferase 6)
- GIPR (gastric inhibitory polypeptide receptor)
- GPC6 (glypican 6)
- GPSM1 (G protein signaling modulator 1)
- GSTA4 (glutathione S-transferase alpha 4)
- GTF2H4 (general transcription factor IIH subunit 4)
- GTF2IRD1 (GTF2I repeat domain containing 1)
- HIPK4 (homeodomain interacting protein kinase 4)
- HMG20B (high mobility group 20B)
- HOMER3 (homer scaffold protein 3)
- IGSF21 (immunoglobin superfamily member 21)
- IL12RB1 (interleukin 12 receptor subunit beta 1)
- KANK2 (KN motif and ankyrin repeat domains 2)
- KANSL1 (KAT8 regulatory NSL complex subunit 1)
- KCNC3 (potassium voltage-gated channel subfamily C member 3)
- KCNN1 (potassium calcium-activated channel subfamily N member 1)
- KISS1R (KISS1 receptor)
- KRT86 (keratin 86)
- KTN1 (kinectin 1)
- LTBP3 (latent transforming growth factor beta binding protein 3)
- MARK4 (microtubule affinity regulating kinase 4)
- MAST1 (microtubule associated serine/threonine kinase 1)
- MFAP4 (microfibril associated protein 4)
- MFNG (MFNG O-fucosylpeptide 3-beta-N-acetylglucosaminyltransferase)
- MKNK2 (MAPK interacting serine/threonine kinase 2)
- MPPED1 (metallophosphoesterase domain containing 1)
- MRPL34 (mitochondrial ribosomal protein L34)
- MT2A (metallothionein 2A)
- MVB12A (multivesicular body subunit 12A)
- MYO5A (myosin VA)
- NFIC (nuclear factor I C)
- NOP53 (NOP53 ribosome biogenesis factor)
- NUAK2 (NUAK family kinase 2)
- NUP155 (nucleoporin 155)
- PALM (paralemmin)
- PDE2A (phosphodiesterase 2A)
- PGLS (6-phosphogluconolactonase)
- PLA2G6 (phospholipase A2 group VI)
- PLAUR (plasminogen activator, urokinase receptor)
- PLCXD2 (phosphatidylinositol specific phospholipase C X domain containing 2)
- PLK5 (polo like kinase 5 (inactive))
- PODNL1 (podocan like 1)
- PPP1R3F (protein phosphatase 1 regulatory subunit 3F)
- PRKD2 (protein kinase D2)
- PSMD3 (proteasome 26S subunit, non-ATPase 3)
- PTPRS (protein tyrosine phosphatase receptor type S)
- R3HDM2 (R3H domain containing 2)
- RAB3IL1 (RAB3A interacting protein like 1)
- RASGRP2 (RAS guanyl releasing protein 2)
- ROM1 (retinal outer segment membrane protein 1)
- RPH3AL (rabphilin 3A like (without C2 domains))
- RSPH14 (radial spoke head 14 homolog)
- SAMD4B (sterile alpha motif domain containing 4B)
- SEMA6B (semaphorin 6B)
- SGK2 (serum/glucocorticoid regulated kinase 2)
- SIGLEC1 (sialic acid binding Ig like lectin 1)
- SIRT6 (sirtuin 6)
- SLC15A3 (solute carrier family 15 member 3)
- SLC25A29 (solute carrier family 25 member 29)
- STAT6 (signal transducer and activator of transcription 6)
- STXBP5L (syntaxin binding protein 5L)
- SYMPK (symplekin scaffold protein)
- SYNGR4 (synaptogyrin 4)
- TFEB (transcription factor EB)
- TINCR (TINCR ubiquitin domain containing)
- TJP3 (tight junction protein 3)
- TLE5 (TLE family member 5, transcriptional modulator)
- TLE6 (TLE family member 6, subcortical maternal complex member)
- TMEM161A (transmembrane protein 161A)
- TNKS (tankyrase)
- TPGS1 (tubulin polyglutamylase complex subunit 1)
- TPM4 (tropomyosin 4)
- TRIM45 (tripartite motif containing 45)
- VARS2 (valyl-tRNA synthetase 2, mitochondrial)
- VAV1 (vav guanine nucleotide exchange factor 1)
- XPO1 (exportin 1)
- YJU2B (YJU2 splicing factor homolog B)
- ZCWPW2 (zinc finger CW-type and PWWP domain containing 2)
